# gga-miR-6668-3p

Organism: Gallus gallus
Source: miRDB v6.0
Method: targets predicted by MirTarget, scored from 50 to 100; a score above 80 is most likely real

Predicted targets, score 80 to 90 (3):
HPGD, PFKFB4, SET

Transcript models since retired from RefSeq, score 80 or more (3):
XM_004944391, XM_015292803, XM_015292804
